AMA37
Homo sapiens, Probes & Drugs

Targets (5):
- PIK3CA (phosphatidylinositol-4,5-bisphosphate 3-kinase catalytic subunit alpha): biochemical pActivity 4.5
- PIK3CD (phosphatidylinositol-4,5-bisphosphate 3-kinase catalytic subunit delta): biochemical pActivity 4.66
- PIK3CG (phosphatidylinositol-4,5-bisphosphate 3-kinase catalytic subunit gamma): biochemical pActivity 4.0
- PIK3CB (phosphatidylinositol-4,5-bisphosphate 3-kinase catalytic subunit beta): biochemical pActivity 5.43
- PRKDC (protein kinase, DNA-activated, catalytic subunit): inhibitor; biochemical pActivity 6.57
